Relations of Homo sapiens ERGIC1 in curated interaction databases, through Pathway Commons

ERGIC1 interacts with ABCC1 (BioGRID) [PMID 34079125]; ACBD3 (BioGRID) [PMID 34079125]; ACSL3 (BioGRID) [PMID 34079125]; ADCY9 (BioGRID) [PMID 34079125]; AGPAT1 (BioGRID) [PMID 34079125]; ALCAM (BioGRID) [PMID 34079125]; ALDH3A2 (BioGRID) [PMID 34079125]; ANKLE2 (BioGRID) [PMID 34079125]; ANO6 (BioGRID) [PMID 34079125]; APOL2 (BioGRID) [PMID 34079125]; ARCN1 (BioGRID) [PMID 34079125]; ARF1 (BioGRID) [PMID 34079125]; ARFGAP3 (BioGRID) [PMID 34079125]; ARHGAP1 (BioGRID) [PMID 34079125]; ARL6IP5 (BioGRID) [PMID 34079125]; ATP13A1 (BioGRID) [PMID 34079125]; ATP1A1 (BioGRID) [PMID 34079125]; ATP2B1 (BioGRID) [PMID 34079125]; ATP5F1B (BioGRID) [PMID 34079125]; ATP6AP2 (BioGRID) [PMID 34079125]; ATP6V1B1 (BioGRID) [PMID 22939629]; AUP1 (BioGRID) [PMID 34079125]; B3GNT3 (BioGRID) [PMID 33961781]; BCAP31 (BioGRID) [PMID 34079125]; BCAR1 (BioGRID) [PMID 33001583].
ERGIC1 interacts with BIRC6 (BioGRID) [PMID 34079125]; BSG (BioGRID) [PMID 34079125]; CAMLG (BioGRID) [PMID 34079125]; CANT1 (BioGRID) [PMID 34079125]; CANX (BioGRID) [PMID 34079125]; CAV1 (BioGRID) [PMID 34079125]; CCDC47 (BioGRID) [PMID 34079125]; CCNF (BioGRID) [PMID 36114006]; CDC42EP1 (BioGRID) [PMID 34079125]; CDK7 (BioGRID) [PMID 36042349]; CDKAL1 (BioGRID) [PMID 34079125]; CDKN2A (BioGRID) [PMID 34079125]; CEMIP2 (BioGRID) [PMID 34079125]; CERS2 (BioGRID) [PMID 34079125]; CFTR (IntAct) [PMID 26618866]; CHMP7 (BioGRID) [PMID 34079125]; CHST8 (BioGRID) [PMID 33961781]; CISD2 (BioGRID) [PMID 34079125]; CKAP4 (BioGRID) [PMID 34079125]; CLCC1 (BioGRID) [PMID 34079125]; COPA (BioGRID) [PMID 35271311]; COPB2 (BioGRID) [PMID 35271311]; COPE (BioGRID) [PMID 35271311]; COPZ1 (BioGRID) [PMID 35271311]; CTBP1 (IntAct) [PMID 31041561].
ERGIC1 interacts with CTR9 (IntAct/BioGRID) [PMID 26496610]; CYB5B (BioGRID) [PMID 34079125]; DDRGK1 (BioGRID) [PMID 34079125]; DEPDC1B (BioGRID) [PMID 34079125]; DEPTOR (BioGRID) [PMID 35216969]; DGKH (BioGRID) [PMID 34079125]; DHCR7 (BioGRID) [PMID 34079125]; DHRS7 (BioGRID) [PMID 34079125]; DNAJA2 (BioGRID) [PMID 34079125]; DNAJC1 (BioGRID) [PMID 34079125]; DOLPP1 (BioGRID) [PMID 34079125]; DUSP22 (BioGRID) [PMID 27432908]; E2F4 (BioGRID) [PMID 35253629]; EBP (BioGRID) [PMID 34079125]; EFNB1 (IntAct/BioGRID) [PMID 26186194, 28514442, 33961781, 34079125]; EHHADH (IntAct/BioGRID) [PMID 32296183]; EI24 (BioGRID) [PMID 34079125]; EMD (BioGRID) [PMID 34079125]; EPHA2 (BioGRID) [PMID 34079125]; ERGIC2 (BioGRID) [PMID 34079125]; ERGIC3 (IntAct/BioGRID/HPRD) [PMID 15308636, 31142615, 34079125]; ESR1 (IntAct/BioGRID) [PMID 31527615]; ESR2 (BioGRID) [PMID 29509190]; ESYT1 (BioGRID) [PMID 34079125]; FADS2 (BioGRID) [PMID 34079125].
ERGIC1 interacts with FAF2 (BioGRID) [PMID 22939629, 34079125]; FAM131B (BioGRID) [PMID 34079125]; FAM83B (BioGRID) [PMID 34079125]; FFAR1 (BioGRID) [PMID 33961781]; FKBP8 (BioGRID) [PMID 34079125]; FLVCR1 (BioGRID) [PMID 34079125]; FNDC3A (BioGRID) [PMID 34079125]; FYN (BioGRID) [PMID 34079125]; FZD7 (BioGRID) [PMID 33961781]; GNAI2 (BioGRID) [PMID 22939629]; GOLGA5 (BioGRID) [PMID 34079125]; GOLGB1 (BioGRID) [PMID 22939629, 34079125]; GORASP2 (BioGRID) [PMID 34079125]; GOSR2 (BioGRID) [PMID 34079125]; GPAT3 (BioGRID) [PMID 34079125]; GPAT4 (BioGRID) [PMID 34079125]; HELZ (BioGRID) [PMID 34079125]; HIGD1A (BioGRID) [PMID 22939629]; HLA-A (BioGRID) [PMID 34079125]; HLA-C (BioGRID) [PMID 34079125]; HM13 (BioGRID) [PMID 34079125]; HMOX2 (BioGRID) [PMID 34079125]; HNRNPH1 (BioGRID) [PMID 26760575]; HNRNPL (BioGRID) [PMID 28611215]; HOXB1 (BioGRID) [PMID 33961781].
ERGIC1 interacts with HS2ST1 (BioGRID) [PMID 33961781]; HSD17B12 (BioGRID) [PMID 34079125]; HSP90B1 (BioGRID) [PMID 34079125]; HSPA8 (BioGRID) [PMID 32687490]; HYOU1 (BioGRID) [PMID 34079125]; IGF2R (BioGRID) [PMID 34079125]; INA (IntAct/BioGRID) [PMID 26186194, 28514442, 33961781]; ISG15 (IntAct) [PMID 26259872]; IST1 (BioGRID) [PMID 22939629]; ITGA2 (BioGRID) [PMID 22939629]; ITGB1 (BioGRID) [PMID 34079125]; ITPR2 (BioGRID) [PMID 34079125]; ITPR3 (BioGRID) [PMID 34079125]; JPH1 (BioGRID) [PMID 34079125]; KCTD12 (BioGRID) [PMID 28869606]; KIF14 (BioGRID) [PMID 31586073]; KLF11 (IntAct) [PMID 32814053]; KLK2 (BioGRID) [PMID 33961781]; KRT86 (BioGRID) [PMID 33961781]; LEMD3 (BioGRID) [PMID 34079125]; LLGL1 (BioGRID) [PMID 34079125]; LMAN1 (BioGRID) [PMID 34079125]; LMNB1 (BioGRID) [PMID 34079125]; LRRC49 (BioGRID) [PMID 34079125]; LRRC59 (BioGRID) [PMID 34079125].
ERGIC1 interacts with LRRN4CL (BioGRID) [PMID 33961781]; LSR (BioGRID) [PMID 34079125]; LYN (BioGRID) [PMID 34079125]; LYPD6B (BioGRID) [PMID 33961781]; MACO1 (BioGRID) [PMID 34079125]; MAPT (IntAct) [PMID 35063084]; MBOAT7 (BioGRID) [PMID 34079125]; MCAM (BioGRID) [PMID 34079125]; MFAP5 (BioGRID) [PMID 33961781]; MIA3 (BioGRID) [PMID 34079125]; MMGT1 (BioGRID) [PMID 34079125]; MRPL11 (BioGRID) [PMID 22939629]; MRPL32 (BioGRID) [PMID 22939629]; MRPL58 (BioGRID) [PMID 22939629]; NDC1 (BioGRID) [PMID 34079125]; NDUFV1 (BioGRID) [PMID 22939629]; NOTCH2 (BioGRID) [PMID 34079125]; NPC1 (BioGRID) [PMID 33144569]; NTRK1 (BioGRID) [PMID 25921289]; NUP58 (IntAct) [PMID 32814053]; OCIAD1 (BioGRID) [PMID 34079125]; OCLN (BioGRID) [PMID 34079125]; P4HB (BioGRID) [PMID 34079125]; PDE2A (BioGRID) [PMID 33087821]; PDIA4 (BioGRID) [PMID 34079125].
ERGIC1 interacts with PDZD8 (BioGRID) [PMID 34079125]; PGRMC1 (BioGRID) [PMID 34079125]; PGRMC2 (BioGRID) [PMID 34079125]; PIGU (BioGRID) [PMID 34079125]; PPIB (BioGRID) [PMID 34079125]; PRAF2 (BioGRID) [PMID 34079125]; PRKCD (BioGRID) [PMID 34079125]; PRPF4 (IntAct/BioGRID) [PMID 26496610]; PTPN1 (BioGRID) [PMID 34079125]; PTPN2 (BioGRID) [PMID 34079125]; RAB1A (BioGRID) [PMID 34079125]; RAB1B (BioGRID) [PMID 35271311]; RAB33A (BioGRID) [PMID 33961781]; RAB40C (BioGRID) [PMID 33961781]; RAB6A (BioGRID) [PMID 34079125]; RAB7A (BioGRID) [PMID 34079125]; RABL3 (BioGRID) [PMID 34079125]; RDH10 (IntAct/BioGRID) [PMID 27173435]; REEP5 (BioGRID) [PMID 34079125]; RER1 (BioGRID) [PMID 34079125]; RETREG1 (BioGRID) [PMID 34079125]; RFT1 (BioGRID) [PMID 34079125]; RNF4 (BioGRID) [PMID 29180619]; RPA1 (BioGRID) [PMID 24332808]; RPA2 (BioGRID) [PMID 24332808].
ERGIC1 interacts with RPA3 (BioGRID) [PMID 24332808]; RPN1 (BioGRID) [PMID 34079125]; RPN2 (BioGRID) [PMID 34079125, 36168628]; SAR1A (BioGRID) [PMID 34079125]; SCAMP1 (BioGRID) [PMID 34079125]; SCD5 (BioGRID) [PMID 34079125]; SEC16A (BioGRID) [PMID 34079125]; SEC22B (BioGRID) [PMID 34079125]; SEC23IP (BioGRID) [PMID 34079125]; SEC24A (BioGRID) [PMID 34079125]; SLC12A2 (BioGRID) [PMID 34079125]; SLC19A1 (BioGRID) [PMID 34079125]; SLC1A5 (BioGRID) [PMID 34079125]; SLC29A1 (BioGRID) [PMID 34079125]; SLC2A1 (BioGRID) [PMID 34079125]; SLC30A1 (BioGRID) [PMID 34079125]; SLC30A6 (BioGRID) [PMID 34079125]; SLC30A9 (BioGRID) [PMID 34079125]; SLC33A1 (BioGRID) [PMID 34079125]; SLC38A1 (BioGRID) [PMID 34079125]; SLC38A2 (BioGRID) [PMID 34079125]; SLC39A14 (BioGRID) [PMID 34079125]; SLC39A6 (BioGRID) [PMID 34079125]; SLC3A2 (BioGRID) [PMID 34079125]; SLC4A7 (BioGRID) [PMID 34079125].
ERGIC1 interacts with SLC6A15 (BioGRID) [PMID 34079125]; SLC6A8 (BioGRID) [PMID 34079125]; SLC7A5 (BioGRID) [PMID 34079125]; SMPD4 (BioGRID) [PMID 34079125]; SNAP23 (BioGRID) [PMID 34079125]; SNAP47 (BioGRID) [PMID 34079125]; SNX19 (BioGRID) [PMID 34079125]; SNX6 (BioGRID) [PMID 34079125]; SOAT1 (BioGRID) [PMID 34079125]; SPCS2 (BioGRID) [PMID 34079125]; SPTBN2 (BioGRID) [PMID 34079125]; SRPRA (BioGRID) [PMID 34079125]; SRPRB (BioGRID) [PMID 34079125]; STBD1 (BioGRID) [PMID 34079125]; STIM1 (BioGRID) [PMID 34079125]; STT3B (BioGRID) [PMID 34079125]; STX5 (BioGRID) [PMID 34079125]; SUN1 (BioGRID) [PMID 34079125]; SUZ12 (BioGRID) [PMID 24457600]; SYN1 (IntAct/BioGRID) [PMID 26496610]; SYNE1 (BioGRID) [PMID 34079125]; SYNE2 (BioGRID) [PMID 34079125]; TACC1 (BioGRID) [PMID 34079125]; TEX264 (BioGRID) [PMID 34079125]; TFG (IntAct/BioGRID) [PMID 26496610].
ERGIC1 interacts with TFRC (BioGRID) [PMID 34079125]; TGOLN2 (BioGRID) [PMID 35696571]; TMED2 (BioGRID) [PMID 26344197]; TMEM106B (BioGRID) [PMID 33545068]; TMEM199 (BioGRID) [PMID 34079125]; TMEM209 (BioGRID) [PMID 34079125]; TMEM38B (BioGRID) [PMID 34079125]; TMPO (BioGRID) [PMID 34079125]; TMX1 (BioGRID) [PMID 34079125]; TOMM40 (BioGRID) [PMID 31536960]; TOMM7 (BioGRID) [PMID 22939629]; TOR1AIP1 (BioGRID) [PMID 34079125]; TOR1AIP2 (BioGRID) [PMID 34079125]; TRIM25 (BioGRID) [PMID 29117863]; TRIM28 (BioGRID) [PMID 29955894]; TRIM67 (BioGRID) [PMID 36215168]; TRIP11 (BioGRID) [PMID 34079125]; TRPM7 (BioGRID) [PMID 34079125]; TUBA8 (BioGRID) [PMID 32296183]; UBE2J1 (BioGRID) [PMID 34079125]; UBIAD1 (BioGRID) [PMID 34079125]; UBXN4 (BioGRID) [PMID 34079125]; UQCRFS1 (BioGRID) [PMID 22939629]; VAMP2 (BioGRID) [PMID 34079125]; VAMP3 (BioGRID) [PMID 34079125].
ERGIC1 interacts with VANGL1 (BioGRID) [PMID 34079125]; VAPA (BioGRID) [PMID 34079125]; VAPB (BioGRID) [PMID 34079125]; VEZT (BioGRID) [PMID 34079125]; VIRMA (BioGRID) [PMID 29507755]; VKORC1L1 (BioGRID) [PMID 34079125]; VMP1 (BioGRID) [PMID 34079125]; VRK2 (BioGRID) [PMID 34079125]; WDR41 (BioGRID) [PMID 34079125]; WDR5 (BioGRID) [PMID 33022573]; WDR6 (BioGRID) [PMID 34079125]; WWOX (BioGRID) [PMID 34079125]; YIF1A (BioGRID) [PMID 34079125]; YKT6 (BioGRID) [PMID 34079125].